Organism: Homo sapiens
Source: Harmonizome dataset GDSC Cell Line Gene Expression Profiles
Set type: cell line
Association: gene-cell line associations by differential expression of gene across cell lines
Measurement: gene expression by microarray

High expression (258):
FAF1, PAQR4, SMC5, ZDHHC13, PEX11B, ARMC1, SLC66A2, LRRC40, TLN2, NOTCH2NLA, PTK7, TCF7L1, NFIB, CSPP1, PRKAA2, USP33, KLHDC3, TLX1, ZNF287, POLR1E, ELAVL2, PKMYT1, GTF2IRD1, BSPRY, CALB2,
RAB2A, RB1CC1, SSX2IP, ANKRD13C-DT, OSBPL1A, LMO1, ACTG2, MYBL1, NBPF10, UBE2Q1, PDE9A, KDM4C, SP3, LPIN1, FANCG, ABCD3, ANKRD36B, WARS2, SRPK2, TIPRL, ZCCHC2, SIM1, VTCN1, IL12RB2, EN1,
SRF, E2F3, UBE2V2, DBNDD1, SMARCA2, PKN2, SNAPC3, HBS1L, PSRC1, PPP2R5A, ZNF318, MBD2, TRIM33, UBE3A, TPR, MAP3K10, TPP2, CASQ2, TTC13, CTDP1, PRUNE1, DAP3, CALML5, BAZ1B, PLCD1,
TXNL4A, F12, RNF115, TOPORS, DHTKD1, UBL4A, CCDC15, VANGL1, PGAP1, LRRC8B, EGFL6, POGK, CRTC3, HDAC5, ARHGEF2, ZZZ3, MCM4, PUM3, AKAP1, THBS3, DKFZP586I1420, PRR14, EPHB4, KCTD7, KDM3B,
TOR3A, H4C3, DBNDD2, ISLR, ZNF768, FAM107A, MARCHF7, ELF5, KLHL9, AFG3L2, TMPRSS3, POLR3C, PLCE1, LBP, RAP2A, PPIG, KANK1, PART1, TFCP2L1, FNBP1L, VLDLR, SRSF11, ORC5, COBL, PRKDC,
CBY1, FOXM1, CTIF, HELZ, CLDN3, MARCO, DEPDC1, DBT, HMGN4, SIKE1, MMUT, RASGRP1, RASSF3, PHLDB1, NEK2, TNNI2, SUSD4, THOP1, IDH2, HAUS6, DEDD, NEMF, ACADM, TCOF1, SMC3,
KCNJ4, CDC25C, SIGMAR1, AHI1, NBN, H1-3, PPP1R10, ART3, FAM50B, LRP2, KRTAP5-8, PPP2R5D, EFHD1, MBP, TTYH1, GTF2I, ZNF532, APH1A, IFRD1, NARS1, GPR12, EIPR1, ABCB9, EFNA3, CDC37L1,
USP1, SMG5, BCL2, GRK6, ERF, ZNF282, RRAGA, FUBP1, PIGC, KIF24, YY1AP1, MELK, COL4A3, CHPT1, ACTL8, USP21, PBX1, RGS10, MEAK7, RFX3, COL9A3, PLA2G6, STOML2, PCNX2, DSC2,
PMS1, CEP350, OVOL2, PRPF3, LRFN4, SLC25A51, ZNF204P, DHRS1, SYNM, LMNA, PPOX, KLF11, CSDE1, CHD1L, PDLIM3, IRX5, MAN2A2, NFASC, HECA, ADNP2, TLE1, TFR2, LYPLA1, THOC6, FKBPL,
SLC29A1, FBXL14, KHDRBS3, PDZRN3, SPIDR, RUSC1, PIM1, RNF38, CKB, SOS1, ZDHHC18, SP4, GABBR2, LRRN2, USP39, MEX3C, DTX4, RAC3, LOC81691, ITPKB, PRDM13, U2AF1, KLF6, BOLA1, ACTA2,
BARD1, HSPA14, CKS1B, NRTN, LMO4, PLAA, TESMIN, PCDHA3

Low expression (210):
TRIM21, PPP2R2A, PFKP, RPL36AL, TBK1, LYRM4, PRR13, TST, RAB5B, CSTF2T, MCRS1, MRPS30, ACSL4, PSMB1, NOL7, RBM23, YJU2, ABCC9, DAZAP2, RNF7, ID3, GREM1, CYP27B1, IGBP1, AMPD3,
TM2D3, EID1, ZNF423, PDE7B, TAS2R13, TESK2, ZNF175, NPM3, GNS, HSD17B11, PFDN5, DNAJC13, EPM2AIP1, SEC24D, FBXL5, CDC37, DAD1, TBXA2R, MON1B, ZSCAN9, RGS13, EEF1E1, MTMR8, ECI2, YAF2,
IFI44, CCND2, ZNF267, OS9, TMBIM6, CST3, RASA3, SPTLC2, CDX1, TRIM68, RANGRF, IFIT1, USP29, TMED1, ATP5MC2, AP4E1, MSX1, LMBR1L, MED25, TCIRG1, PTER, TM7SF2, COL1A2, IGF2R, MICA,
DPP3, ZNF442, LUZP2, SAT1, HSD17B8, CDH8, TMEM41B, EPPIN, ARPC2, DDX23, SSR1, POP4, SNAPC5, FBXL6, ENY2, ITM2B, CD1C, OPLAH, ROR1, MPST, NR6A1, HOXB2, SEC61B, GUCA1A, IRAG2,
DENND3, HNRNPH2, COPZ1, RUFY2, WDR70, RB1, AP1G1, HPCAL4, ADAMTS6, GPR176, ARAP1, DAB2, PAAF1, CSAD, DHX40, SLC38A2, SMR3A, PAN2, TIE1, SPAG4, PARG, DDX5, PDCD6, PNPLA4, FRYL,
AFM, MMP2, GRIP2, GALNT6, ELN, SLCO2B1, PCSK1, PRP4K, ATF1, TMEM144, NPPA, TPST2, SERPIND1, MAPK10, SPCS3, CHMP4A, IL4R, MRPL18, INSL4, TRIAP1, PABPC4, LGALS3BP, VPS33A, NPAS3, PTRH2,
TSPAN31, BLOC1S1, CHST7, CEACAM3, USP15, SETD1A, NPFF, STRA6, IL2, ARHGAP12, SELENOT, CDC50A, PSMC5, POLD4, MED28, NSUN3, GNE, TGFB1I1, PCBP2, ZNF226, MR1, LAMC3, CSTF2, ACTL6B, MGAT4C,
NUBP1, ASB8, PTPN7, ATG14, EIF3I, ZNF264, STAT6, EBNA1BP2, LTBP4, MAGEA3, CH25H, SVEP1, CYBRD1, LTC4S, GOSR2, SLC35A5, MLH1, KCNJ3, ADGRF5, PRPF31, CSF2, CEP43, ETFB, ACADS, H3C6,
NAGPA, TCP11, AGAP1, ICAM5, PTTG2, ZMAT4, ADAM10, BTD, MUC3B, GSPT2

Set: COLO-824
